Orexin (HCRT)
Therapeutic Target Database, literature-reported target

Gene: HCRT
Synonyms: Hypocretin; Hcrt
Function: Neuropeptides that play a significant role in the regulationof food intake and sleep-wakefulness, possibly by coordinating the complex behavioral and physiologic responses of these complementary homeostatic functions. A broader role in the homeostatic regulation of energy metabolism, autonomic function, hormonal balance and the regulation of body fluids, is also suggested. Orexin-A binds to both OX1R and OX2R with a high affinity, whereas orexin-B binds only to OX2R with a similar high affinity.

Drugs by highest clinical status
Investigative: Pyroglutamic Acid (inhibitor)
